Organism: Homo sapiens
Source: Gene Ontology annotations
Aspect: biological process
Evidence codes: IMP mutant phenotype

Genes annotated directly (3):
- CACNA2D1 (calcium voltage-gated channel auxiliary subunit alpha2delta 1): involved in, IMP PMID:21383000
- SCN5A (sodium voltage-gated channel alpha subunit 5): involved in, IMP PMID:18065446
- TRPM4 (transient receptor potential cation channel subfamily M member 4): involved in, IMP PMID:27207958

GO term: membrane depolarization during bundle of His cell action potential
The process in which bundle of His cardiac muscle cell membrane potential changes in the depolarizing direction from the negative resting potential towards the positive membrane potential that will be the peak of the action potential.
Identifier: GO:0086048
Synonyms: membrane depolarization during bundle of His cardiac muscle cell action potential
Parent terms: is a membrane depolarization during cardiac muscle cell action potential; part of bundle of His cell action potential
